Organism: Homo sapiens
Source: Harmonizome dataset HPO Gene-Disease Associations
Set type: phenotype
Association: gene-phenotype associations by mapping disease genes to disease phenotypes
Measurement: association by data aggregation

Genes (26):
ARHGAP31, ENG, TJP2, CLDN1, EOGT, PKHD1, PIGM, DOCK6, NOTCH1, CTNS, DGUOK, CC2D2A, SMAD4, INPP5E, F5, ACVRL1, GBE1, GDF2, ALMS1, JAK2, TMEM67, RPGRIP1L, TET2, UTP4, MPL,
RBPJ

Gene list: portal hypertension
Link: http://compbio.charite.de/hpoweb/showterm?id=HP:0001409
